Organism: Mus musculus
Source: Gene Ontology annotations
Aspect: biological process
Evidence codes: IDA direct assay; ISO sequence orthology; ISS sequence or structural similarity

Genes annotated directly (2):
- Mpz (myelin protein zero): involved in, ISS; ISO
- Tmigd1 (transmembrane and immunoglobulin domain containing 1): acts upstream of or within, IDA PMID:26342724

Further genes annotated to more specific terms (22):
- Acan (aggrecan)
- Barx2 (BarH-like homeobox 2)
- Bmpr1b (bone morphogenetic protein receptor, type 1B)
- Ccn2 (cellular communication network factor 2)
- Col11a1 (collagen, type XI, alpha 1)
- Col2a1 (collagen, type II, alpha 1)
- Fgf4 (fibroblast growth factor 4)
- Fgf6 (fibroblast growth factor 6)
- Mapk14 (mitogen-activated protein kinase 14)
- Mycn (Mycn proto-oncogene, bHLH transcription factor)
- Myf5 (myogenic factor 5)
- Otor (otoraplin)
- Pkd1 (polycystin 1, transient receptor potential channel interacting)
- Ror2 (receptor tyrosine kinase-like orphan receptor 2)
- Sox5 (SRY (sex determining region Y)-box 5)
- Sox6 (SRY (sex determining region Y)-box 6)
- Sox9 (SRY (sex determining region Y)-box 9)
- Sulf1 (sulfatase 1)
- Tgfb2 (transforming growth factor, beta 2)
- Thra (thyroid hormone receptor alpha)
- Uncx (UNC homeobox)
- Wnt7a (WNT family member 7A)

GO term: cell aggregation
The clustering together and adhesion of initially separate cells to form an aggregate. Examples include the clustering of unicellular organisms or blood cells in suspension and the condensation of mesenchymal cells during cartilage formation.
Identifier: GO:0098743
Parent terms: is a cellular process
Child terms with annotated genes: cartilage condensation (22)
